decreased prostate gland anterior lobe weight
Mus musculus, Mouse Genome Informatics, Mammalian Phenotype annotations of single-gene genotypes

reduction in the average weight of the rodent prostate lobe that appears as a thin tubular structure, attached to the lesser curvature of the paired seminal vesicles

Identifier: MP:0031359
Synonyms: decreased anterior prostate lobe weight; decreased anterior prostate weight; decreased AP weight; decreased CG weight; decreased coagulating gland weight; reduced anterior prostate lobe weight
Parent terms: is a small prostate gland anterior lobe; is a abnormal prostate gland weight

Genes whose perturbation gives this phenotype (2):
- Ahr (aryl-hydrocarbon receptor): Ahr<tm1Bra>/Ahr<tm1Bra> PMID:12151645
- Ar (androgen receptor): Ar<tm1Fcl>/Y PMID:17360365
